Organism: Homo sapiens
Source: Harmonizome dataset GO Molecular Function Annotations 2023
Set type: molecular function
Association: gene-molecular function associations from curated gene annotations
Measurement: association by literature curation

Genes (31):
SERPINA5, UGT1A6, ADH4, UGT2B7, ARID4A, CYP26C1, CRABP1, UGT1A8, ABCA4, CYP27C1, CRABP2, PTGDS, ADH7, UGT2B4, CYP2W1, RARA, UGT1A7, RXRA, LCN12, KDM5A, CYP26B1, UGT1A10, E2F1, UGT2B17, UGT2B15,
UGT1A4, UGT1A9, CYP26A1, POLR2D, ALDH1A2, NR2F2

Set: retinoid binding
Interacting selectively and non-covalently with retinoids, any member of a class of isoprenoids that contain or are derived from four prenyl groups linked head-to-tail. Retinoids include retinol and retinal and structurally similar natural derivatives or synthetic compounds, but need not have vitamin A activity. (Gene Ontology, GO_0005501)
Link: http://amigo.geneontology.org/amigo/term/GO:0005501
